HP_PALMAR_HYPERHIDROSIS
Homo sapiens, MSigDB 2026.2.Hs, Human Phenotype Ontology

Palmar hyperhidrosis

Exact source: HP:0006089

Members (19):
COL17A1, NOTCH3, RSPO1, TRPV3, MBTPS2, CCDC91, SERPINB7, LAMB3, KRT6A, WNT10A, ADAMTS15, KRT17, PERP, CDSN, CFTR, PLAA, KRT6B, KRT16, CTSB
